# regulation of white fat cell proliferation

Organism: Gallus gallus
Source: Gene Ontology annotations
Aspect: biological process
Evidence codes: IEA electronic annotation

Any process that modulates the frequency, rate or extent of white fat cell proliferation.

Genes annotated directly (1):
- FTO (FTO, alpha-ketoglutarate dependent dioxygenase): involved in, IEA

Further genes annotated to more specific terms (1):
VSTM2A

Identifier: GO:0070350
Synonyms: regulation of white adipocyte proliferation; regulation of white adipose cell proliferation
Parent terms: is a regulation of fat cell proliferation
Regulates: regulates white fat cell proliferation
Child terms with annotated genes: positive regulation of white fat cell proliferation (1)
